HT29-large intestine
Homo sapiens, Enrichr library Achilles fitness

Set type: genes whose shRNA knockdown changes the fitness of a cancer cell line more than in other lines
Resource: http://www.broadinstitute.org/achilles

Fitness increased (86):
ADAM21, ADGRE5, ADGRG6, ALDH1B1, ALG6, ANXA8, AP3M2, ARHGEF1, ARID1B, B3GNT2, BAAT, BLOC1S5-TXNDC5, CBLL2, CCL7, CDC42, CDKN1C, CENPU, CETN3, CIRSR, CKM, CLCA4, COMT, CXCL1, DBH, DLX1,
EFEMP1, EPS15, FRK, GIT2, GPR174, HARS2, HMOX2, HNF1A, HNRNPH3, HTR4, IFT54, JOSD1, KAT2B, MAPRE2, MBL2, MCHR1, MED1, MGAT2, MIF, MORF4L1, MRGPRF, MS4A6E, NID1, NRAS, OR56B1,
PDCD1, PLXNA3, PPIH, PPM1D, PRAG1, PRDX1, PRKAR2A, PTPN1, PTPN12, RAF1, ROCK2, SLC16A1, SLC19A3, SOX5, STAT6, STK32A, TCF3, TFAP4, TGFB2, TMC7, TPST2, TRIM7, TTLL1, TUFT1, TXNDC5,
UBE2H, USPL1, XCL1, XCL2, ZHX2, ZNF124, ZNF35, ZNF493, ZNF568, ZNF728, ZNF860

Fitness decreased (280):
ABCB1, ABCB7, ABHD10, ABLIM3, ACO2, ACTR3, ADAMTS3, ADORA1, ADSL, ADSS2, AHCYL1, ANKRD17, AP2M1, APC, ARHGDIG, ARL1, ARPC4, ARPC4-TTLL3, ASH2L, ATP2B1, ATP5MF-PTCD1, ATP6V0C, ATP6V1G2-DDX39B, BAG6, BIRC5,
BMPR1A, BRAF, C4BPB, CASP8AP2, CCNK, CCR7, CDC5L, CDH20, CDK18, CEACAM3, CENPF, CHAF1A, CHI3L2, CHRFAM7A, CHST14, COL5A2, COPB2, COPE, COX10, COX8A, CSE1L, CTNNBL1, CWC22, CYP11B2, CYP2C9,
DAG1, DARS1, DDX39B, DDX46, DHPS, DLST, EBNA1BP2, EEF1A1, EEF2, EIF2B3, EIF2B5, EIF2S2, EIF3F, EIF4A1, EIF4A3, EIF4E, EIF5A, EIF5AL1, ELAC2, ELP3, EP300, ERF, ETNK1, EXOC2, EXOSC8,
EXOSC9, FDPS, FOXB1, GADD45G, GALNS, GCH1, GCLM, GMDS, GPN3, GPR143, GRHL2, GRIA2, GTPBP3, GTPBP4, GZMH, H2AC8, HAUS1, HBA1, HBA2, HBE1, HCCS, HDAC8, HES4, HNF1B, HNRNPA0,
HNRNPK, HNRNPU, HS6ST2, HSPD1, IARS2, IFT27, IGF2R, IL1R1, ILF2, IMPDH2, ITGA2B, ITGA4, JUP, KAT8, KIR2DS4, KLF5, KLK1, KMT2C, KRR1, KRTAP23-1, LARS1, LRP12, LSM2, LSM3, LSM4,
LY75, MAD2L1, MAP2K3, MED13L, METAP2, MICU1, MMP26, MRPL38, MRPS28, MTCH2, MTHFD1, MYBBP1A, NAA15, NCBP2, NEDD8, NKX2-5, NPTN, NUDT1, NUP107, NUP155, NUP205, NUP214, NUP93, NUTF2, OC90,
OGDH, OLIG3, OR2T1, OXSM, PABPN1, PAFAH1B1, PEX1, PFAS, PGD, PHB2, PHF5A, PIK3CA, PLA2R1, PMM1, PNPT1, POLG2, POLR1F, POLR2B, POLR2C, POLR2F, POLR3B, PPP2CA, PPP3CB, PPP6C, PREPL,
PRPF38A, PRPF38B, PRPF8, PSMB1, PSMB5, PSMB6, PSMC1, PSMC2, PSMC4, PSMC5, PSMD2, PSMD7, PTPA, PTPRF, QARS, RAB10, RAB43, RAN, RAPGEF1, RARS1, RBBP6, RBM47, RBM8A, RBX1, RECQL4,
RGL4, RGS19, RNASE4, RNF149, RNF34, RPA3, RPAP1, RPL34, RPP40, RPS10, RPS10-NUDT3, RPS12, RPS15, RPS25, RREB1, SCAP, SCD, SCGB1A1, SCN11A, SEC24D, SF3A1, SF3A2, SF3A3, SF3B3, SF3B4,
SLC16A5, SLC39A7, SLC4A2, SLC6A9, SLIT2, SMC1A, SMC2, SMU1, SNRNP27, SNRPB, SNRPB2, SNRPD1, SNRPF, SQOR, SRP19, SRSF1, SRSF3, SRSF7, SSRP1, ST8SIA6, SUGT1, SULT4A1, SUMO2, SUPT16H, SYT13,
SYT9, SYTL2, TFRC, THAP12, TIRAP, TMED2, TOMM40, TOP2A, TRPM6, TSC22D4, TUBB4B, U2SURP, UBC, UBE2I, UBE3B, UNKL, USP40, UTP4, VARS1, VCP, VPS13D, VPS28, WARS1, WBP11, WDR18,
WNK1, YAP1, YWHAE, ZNF800, ZRANB2
